Organism: Homo sapiens
Source: ChEA3, Enrichr query co-occurrence library
Content: the 300 genes that most often appear with the factor in gene lists submitted for enrichment analysis

Co-occurring genes (298):
NCOA3, MYC, PXDN, EGR1, SP1, AHNAK, HOOK2, BHLHE40, PDPK1, EP300, CREB1, STAT3, NR3C1, IL6ST, KLF4, DDR2, JARID2, LCOR, INSL6, AURKB, ETS1, ZFP36L1, EFNA2, RUNX1, LRIG1,
HHAT, CTDSP2, FOS, DLEC1, LPP, TGIF1, SKIL, CDK6, ARID5B, NFIB, CCND1, HIPK3, FOXP1, SMAD3, FOXO3, JUN, PIK3R1, NFE2L2, ABCA1, NFAT5, FOSL2, CHD9, HIF1A, KDM5B, POLR1G,
ATRX, UTRN, CDKN1A, KLF6, RREB1, TCF7L2, YAP1, IGF1R, CD44, MCL1, TRAF3, THBS1, VIM, TAOK1, FEM1C, RBPJ, LAMC1, ZFHX3, TXNIP, ZFP36L2, TCF12, ELK4, SOX4, ITGB1, CHD6,
SOX9, NIPBL, CHD7, NOTCH2, SP3, NFKB1, KLF3, GATD3, IQGAP1, BPTF, PTEN, VEGFA, TET1, ERBIN, FN1, TET2, AFF1, SOX2, YY1, SGK1, BMPR2, JMJD1C, FLNB, ID3, SLC38A2,
MYH9, BTG2, CLIC4, MTF2, STAT1, MACF1, ROCK1, DUSP6, CLOCK, ITM2C, DST, MBNL1, AFF4, ZNF292, BRIP1, FOXO1, MEF2A, MELTF, BCL6, BBX, CCND2, PHIP, BCLAF1, SLC2A1, MAP3K1,
KMT2A, EPRS1, PRNP, CCN1, JAG1, TGFBR2, PRKCSH, SUZ12, AHR, ATF3, NOTCH1, FNDC3B, MDM2, KLF5, SMAD7, ZEB1, TEAD1, TBL1XR1, NRIP1, PRRC2C, ANXA2, STRN, SMAD4, GJA1, RORA,
NFIA, IRF1, LIMA1, MYO10, CHD1, SOCS3, NCOA2, WNK1, HSPA8, DDIT4, EPAS1, SMARCA2, ZNF148, JUNB, NUFIP2, MGAM, HOOK1, KMT2C, ROCK2, CELSR1, WWTR1, ZBTB20, HELZ, SRCAP, MAN2A1,
TRIP12, EZH2, SPARC, CALD1, PRDM1, REL, ZEB2, MSN, SBNO1, ZFP36, CTNNB1, ESR1, ITGA6, AKAP12, SIN3A, BIRC6, ENAH, HNRNPU, ITGAV, PIGU, MED13L, SDC4, MKI67, TNPO1, MSH6,
FOXN2, PHF3, SET, MYB, TCF7L1, ARHGAP5, KLF9, LIFR, ETV6, SCAF11, ARID1A, FOXN3, KLF7, CEBPB, FLNA, FAT1, REV3L, NCOR1, BAZ1A, KLF2, HOOK3, KLF10, GDNF, RANBP2, DICER1,
MEF2C, JUND, AKAP13, CHD2, SMG1, DDX3X, NFIC, MARCKS, SMAD2, PTPN14, WEE1, EGFR, VCL, APC, SMC4, FGFR1, ID2, SIRT1, GTF2A1, ASH1L, DNMT3A, YWHAZ, SPTBN1, TGM2, OTUD4,
VPS13C, ZBTB7A, VCAN, HIPK2, TNRC6B, CREBBP, CCNT2, NF1, NCOR2, ELK3, LDLR, RHOB, LNPEP, CEMIP2, KAT6B, CBL, GLUL, FRYL, PKN1, HIVEP2, DDX17, MED13, RICTOR, UBR5, RARA,
UHMK1, TGFBR1, LIMS1, HSP90AA1, ATXN1, PLPPR3, CTCF, NUCKS1, RAI14, ARID2, TRPS1, CCN2, POU2F1, CFLAR, TPR, CD9, TOP2A, BRCA1, HIPK1, AGO2, BAZ2B, SMARCC1, PLEC

Transcription factor: REST (RE1 silencing transcription factor)
